Organism: Homo sapiens
Source: ChEA3 tissue library, all tissues
Content: genes co-expressed with the factor in samples of this tissue

Co-expressed genes (300):
SCN2B, DPP6, ZNF688, PPEF1, EI24, GABBR2, GBP1P1, HMGB1P25, ZNG1C, SEC14L5, KRTAP12-3, CCNI2, RD3L, ARSH, MAST4, PSMA6P4, LPIN3, RP11-160N1.11, SPATA4, SLC25A48, SPATA31D4, RAB12, LRRC69, RBFOX3, KRTAP12-2,
RP11-15E1.6, RP11-93O17.2, SPAG11A, RP11-628J14.1, HMGN1P14, LSM3P2, AC007875.2, RAPGEF4, GRIN2A, SLC60A2P1, OR2T3, GFOD1, PTGR3, OSBPL6, MTHFD2P1, BEND2, KRT8P8, RP11-24B13.2, BTBD7P1, SF3A3P2, CAMK2A, CAMK2B, RNF122, PDGFA, CCDC162P,
RP11-83M16.4, RP11-324H7.1, CTD-2299E8.1, AC109815.2, CABP5, NOG, PPBPP2, ZNF702P, METTL16, PANX3, NEUROD2, SLC25A45, CCDC144CP, FBXL17, RP11-484L7.1, RP11-433O3.1, LIPH, CCDC144BP, RP11-1180F24.1, NRGN, SYN2, OPRM1, PRKAR1B, TMEM40, RPS6KA6,
CHN1, RP11-113I24.1, RPL7AP64, SLC17A7, PCNX2, PPP2R2C, GP6, PCDHB1, GSTA6P, SHOX, MPIG6B, PRRT2, AGMO, MAP3K7CL, PLA2G12A, STPG2, TREML1, KIF5A, CAMK2N1, RP11-578F21.9, AC000367.1, RP11-179A10.2, KRTAP10-7, MIX23, SCGB1C1,
VSNL1, AMD1P2, FAXDC2, SYN1, RP5-928E24.4, PPARA, RRN3P3, ZNF365, MTURN, DDX11L9, CNKSR2, SCGB1C2, CHRM1, MYO3B, NTNG1, AK5, LYNX1, CMTM5, MYO15A, WHAMMP2, RHOXF2B, HTATSF1P1, SLC12A5, SNPH, SCYL3,
RPH3A, NAPB, SV2B, KCNA2, KCNJ3, CA11, SH3BGRL2, NAT8B, RGS6, PNMA8B, KCNJ9, PF4V1, BSN, KIF28P, LIPT2, PACSIN1, SCN1B, PDE11A, CABP1, CACNA1A, PPBP, RP11-261B23.2, CDKL1, DNM1, CCK,
KLHL34, GPLD1, ATP2B2, RAB6B, CAVIN2, FAIM2, RP11-154D6.2, SLC1A2, RP11-451G4.2, HEPACAM, SCN2A, KCNJ4, SPX, SNAP25, DMWD, RP11-747H12.7, DCUN1D3, ZNG1E, PGBD5, ST8SIA5, STX1B, CALB2, RUNDC3A, ACTR3B, VLDLR,
PSD, PHYHIP, VN1R108P, WIPF2, PPM1N, DDX11L1, RGS18, TPPP, SYP, TMEM68, FAM163B, AKAP19, FBXL16, PDZD7, VPS26AP1, TUBB1, DLGAP1, GRIN1, CALM1, PEX5L, FAM217A, CPLX2, NPTXR, ANKS1B, CLEC1B,
DNM3, SNCB, AQP10, MAP1A, SEPTIN5, ENPP7P11, RIMS3, LY6G6F, MLH3, CXCR2P1, KCNT1, RP11-325O24.2, ACRBP, ASPNAT, MFAP3L, IDS, GNAO1, NCDN, ACSL6, NABP1, RSKR, PRRG3, PTP4A2P2, LYPD4, PF4,
NDRG2, LMOD3, CREG2, RASGRF1, RHD, DDX11L2, RP11-242C24.2, PHF24, NGEF, VAMP2, KIAA0513, TUBA8, SLC6A17, DDX11L10, DIRAS2, RP11-2H8.4, CPLX1, MOGAT3, SPATA17, LGI3, EPB41L1, RP3-461F17.1, FO538757.2, CNNM2, MARCKSL1P2,
OLFM1, SECISBP2, EIF5A2, TRIM40, RP11-358L22.2, KCNS1, MAPK8IP2, CHST5, EMX2, HPCAL4, B3GAT1, GABRA4, TMOD2, DNAJC6, SYT1, HPCA, GP9, SYT12, SMIM5, DAAM1, SNAP91, LRRC19, SLITRK4, RPS3AP46, BRS3,
HTR2A, SULT4A1, WASF2, KSR2, MIXL1, ELOVL7, PAN3, NCBP2L, TUBA4A, RP4-730K3.3, NEK8, CNDP1, SLC8A2, DLG2, ACER2, RNF208, RBFOX1, NDUFB1P2, PTCRA, SULT1A1, SLITRK5, CPNE5, FAM124A, FLJ42102, SERPINI1

Transcription factor: THRB (thyroid hormone receptor beta)
